Organism: Homo sapiens
Source: MSigDB 2026.2.Hs, BioCarta pathways

Members (17):
CALM2, NPPA, PIK3R1, CORIN, HSP90AA1, ANXA1, PIK3CA, RELA, ADRB2, PIK3CG, CALM3, GNAS, NOS3, CALM1, NR3C1, NFKB1, AKT1

Set: BIOCARTA_GCR_PATHWAY
Corticosteroids and cardioprotection. Myocardial infarction damages heart tissue both during the initial ischemia and the subsequent reperfusion of tissues with oxygen. Corticosteroids can protect cardiac tissue from damage following a heart attack, but the mechanisms by which corticosteroids are cardioprotective have not been clear and negative side effects such as reduced wound healing may result from their use. Corticosteroids exert a variety of actions through binding to the glucocorticoid receptor (GR), a member of the steroid hormone receptor gene family. GR acts as a ligand-dependent transcription factor, but some of the cardioprotective effects mediated by GR-bound corticosteroids are non-transcriptional in nature. Glucocorticoids are commonly used as anti-inflammatory drugs in a variety of conditions, and some of their effects in the heart result from inhibition of the inflammatory response of heart tissue to ischemia and reperfusion. NF-kB is a transcription factor involved in signaling by inflammatory factors such as TNF, and is repressed by glucocorticoids. Annexin-1 is a calcium-dependent phospholipid binding protein whose expression is induced by corticosteroids and inhibits the infiltration of neutrophils into tissue, blocking reperfusion-induced inflammatory heart damage. A non-transcriptional cardioprotective effect of glucocorticoids is activation of NO production by endothelial nitric oxide synthase (eNOS). Glucocorticoids activate eNOS through activation of PI3 kinase and AKT and increased NO produced by eNOS can diffuse into surrounding tissues to prevent clotting and cause vasodilation. The beta-2 adrenergic receptor can also activate PI3 kinase and may synergize with glucocorticoids in this pathway. The atrial natriuretic factor (ANF) is a peptide secreted by the atrial wall in response to increased atrial pressure such as occurs during cardiac failure and to be decreased by myocardial infarction. Glucocorticoids increase the secretion of ANF by acting at the transcriptional level to increase expression of the pro-ANF peptide, perhaps inducing increased water excretion in the kidneys to reduce blood volume and reduce atrial pressure. The exploration of glucorticoid responses may allow the identification of compounds that retain the cardioprotective activities but do not inhibit wound healing. Alternative mechanisms of eNOS activation may also provide a route to identify cardioprotective drugs.
